Gene list: GNAI3
Species: Homo sapiens
Database: Harmonizome dataset Pathway Commons Protein-Protein Interactions
Description: guanine nucleotide binding protein (G protein), alpha inhibiting activity polypeptide 3. Guanine nucleotide-binding proteins (G proteins) are involved as modulators or transducers in various transmembrane signaling pathways. G proteins are composed of 3 units: alpha, beta and gamma. This gene encodes an alpha subunit and belongs to the G-alpha family. Mutation in this gene, resulting in a gly40-to-arg substitution, is associated with auriculocondylar syndrome, and shown to affect downstream targets in the G protein-coupled endothelin receptor pathway. [provided by RefSeq, Jun 2012] (NCBI Entrez Gene Database, 2773)
Link: http://www.ncbi.nlm.nih.gov/gene/2773
Set type: interacting protein
Association: protein-protein associations from low-throughput or high-throughput protein-protein interaction data
Measurement: association by data aggregation

Genes (1552):
AARS1 ABCC1 ABCD1 ABCE1 ABCF1 ABCG2 ABR ACACA ACAP2 ACAT1 ACLY ACO2 ACOT11 ACOT13 ACOT8 ACP1 ACSM3 ACTBL2 ACTC1 ACTG1 ACTG2 ACTN1 ACTN2 ACTN3 ACTN4
ACTR1A ACTR2 ACTR3 ADAM10 ADAMTSL4 ADCY1 ADCY10 ADCY2 ADCY3 ADCY4 ADCY5 ADCY6 ADCY7 ADCY8 ADCY9 ADK ADRB2 ADRM1 AFDN AFG3L2 AGFG1 AGK AGPAT5 AGTR2 AHCY
AHNAK AIDA AIMP1 AIMP2 AK2 AKAP5 AKR1C1 AKR7A2 AKT1 AKT1S1 ALAD ALDH18A1 ALDH1B1 ALDH1L2 ALDH2 ALDOA ALPG ALPP ALYREF ANKHD1 ANKRD11 ANKRD17 ANP32B ANPEP ANXA1
ANXA11 ANXA2 ANXA3 ANXA4 ANXA5 ANXA6 ANXA7 ANXA9 AP1B1 AP1G1 AP1M2 AP2A1 AP2A2 AP2B1 AP2M1 AP2S1 AP3B1 AP3D1 APEH APOBEC3C APOE APRT AR ARAP1 ARCN1
ARF1 ARF4 ARF5 ARF6 ARHGAP35 ARHGAP4 ARHGAP8 ARHGEF1 ARHGEF10L ARHGEF2 ARHGEF7 ARL1 ARL2 ARL6IP1 ARL8A ARPC3 ARPC4 ASAH1 ASNS ASPSCR1 ATAD1 ATAD3A ATAD3C ATG2A ATG2B
ATG5 ATG7 ATL3 ATM ATP12A ATP1A1 ATP1A2 ATP1A3 ATP1A4 ATP2A1 ATP2A2 ATP2A3 ATP2B1 ATP2B2 ATP2B3 ATP2B4 ATP4A ATP5F1A ATP5F1B ATP5F1C ATP5ME ATP5MK ATP5PO ATP6V0C ATP6V0D1
ATP6V1A ATP6V1B2 ATP6V1C1 ATP6V1C2 ATP6V1D ATP6V1E1 ATP6V1G1 ATP6V1H ATXN10 ATXN2L AURKA BABAM2 BAG2 BAG3 BAG5 BAG6 BAZ1A BAZ1B BCAP29 BCAP31 BCAR1 BCCIP BEGAIN BET1 BIN1
BLK BLOC1S5 BLOC1S6 BLVRB BMP2K BOLA2 BROX BSG BUB3 BYSL BZW1 BZW2 C1QBP C5AR1 CAB39 CACYBP CAD CADPS2 CALM1 CALR CAMK2A CAMK2D CAND1 CANX CAP1
CAPN1 CAPN2 CAPNS1 CAPRIN1 CAPZA1 CAPZB CARD9 CARS1 CASK CAT CBL CBX1 CBX3 CCAR1 CCDC50 CCND1 CCNT1 CCR5 CCT2 CCT3 CCT4 CCT5 CCT6A CCT7 CCT8
CD247 CD2AP CD3D CD3E CD3G CD4 CD48 CD55 CD59 CDC37 CDC42 CDC42BPB CDC5L CDIPT CDK1 CDK4 CDK5 CDV3 CELF2 CENPV CEP76 CFL1 CHCHD3 CHD3 CHD4
CHI3L1 CHMP1A CHMP1B CHMP2A CHMP4B CHMP5 CHP1 CIRBP CISD2 CKAP4 CKAP5 CLGN CLIC1 CLIC2 CLIC5 CLNS1A CLPB CLTA CLTB CLTC CNBP CNN2 CNOT1 CNOT10 CNOT11
CNOT3 CNP CNPY3 CNR1 COASY COG3 COG4 COLGALT1 COMMD3 COMT COPA COPB1 COPB2 COPE COPG1 COPG2 COPZ1 CORO1B CORO1C CORO7 CPM CPNE1 CPNE3 CPSF6 CPSF7
CPT1A CRKL CSDE1 CSE1L CSNK1A1 CSNK1A1L CSNK2A1 CSNK2A2 CSNK2B CSTF3 CTNNB1 CTNND1 CTPS1 CTPS2 CTSD CTSH CUL4A CUL4B CXCR2 CXCR3 CXCR4 CYC1 CYCS CYFIP1 CYFIP2
CYRIA CYRIB DAB2 DARS1 DAZAP1 DBN1 DCTN1 DCTN2 DCTN3 DCTN4 DDB1 DDOST DDX1 DDX17 DDX18 DDX21 DDX39B DDX3X DDX42 DDX47 DDX5 DDX6 DECR1 DGKK DGKQ
DHCR24 DHCR7 DHX15 DHX16 DHX30 DHX9 DIAPH1 DIDO1 DIMT1 DLD DLST DNAJA1 DNAJA2 DNAJB1 DNAJC7 DNAJC9 DNM1 DNM1L DNM2 DNM3 DNMBP DNMT1 DOCK1 DOCK2 DOCK5
DOCK6 DOCK8 DPYSL2 DRD2 DRG1 DSG2 DST DUSP3 DYNC1H1 DYNC1I2 DYNC1LI2 EBNA1BP2 ECPAS ECSIT EDC4 EEF1B2 EEF1D EEF1E1 EEF1G EEF2 EFTUD2 EHD1 EHD4 EIF2B1 EIF2B2
EIF2B3 EIF2B4 EIF2B5 EIF2D EIF2S1 EIF2S3 EIF3A EIF3B EIF3C EIF3D EIF3E EIF3F EIF3H EIF3I EIF3K EIF3L EIF4A1 EIF4A2 EIF4A3 EIF4E EIF4G1 EIF4G2 EIF4G3 EIF4H EIF5
EIF5B ELAVL1 ELMO1 ELMO2 ELMO3 EMD EMG1 ENO1 EPB41 EPB41L2 EPHA2 EPN1 EPRS1 EPS15 EPS15L1 EPS8 EPS8L2 EPS8L3 ERGIC1 ERGIC3 ERLIN1 ERLIN2 ESD ESR1 ESYT1
ESYT2 ETF1 EXOC1 EXOC2 EXOC3 EXOC4 EXOC5 EXOC6 EXOC7 EXOC8 FAF2 FAR1 FARSB FASN FAU FBL FDFT1 FEN1 FERMT3 FGD4 FGR FKBP1A FKBP4 FKBP8 FLNA
FLNB FLNC FLOT1 FLOT2 FN1 FNBP1L FOLR1 FRMPD3 FSCN1 FUBP1 FUBP3 FUS FYN G3BP1 G6PD GAA GALE GALK1 GANAB GAPDH GAR1 GARS1 GART GBF1 GCN1
GDI2 GFPT1 GFPT2 GIGYF2 GLI1 GLRX3 GLUD1 GLYR1 GMPS GNA11 GNA12 GNA13 GNAI1 GNAI2 GNAL GNAO1 GNAQ GNAS GNAT1 GNAT2 GNAT3 GNB1 GNB1L GNB2 GNB3
GNB4 GNG12 GNG3 GOLGA7 GOLIM4 GOLPH3 GOPC GOSR1 GOSR2 GP1BB GPRC5A GPSM1 GPSM2 GRB2 GRIPAP1 GRK1 GRK2 GRK3 GRK4 GRK5 GRK6 GRK7 GSK3B GSTK1 GSTO1
GSTP1 GTF2B GTPBP4 GYG1 H1-10 H1-4 H1-5 H2AC1 H2AZ2 H2BC11 H2BC12L H2BC13 H3-4 H4C6 HADHA HADHB HARS1 HAT1 HAUS1 HAUS2 HAUS3 HAUS4 HAUS5 HAUS6 HAUS7
HAUS8 HBA2 HBE1 HBG1 HBG2 HBZ HCFC1 HCK HCN1 HCN2 HCN3 HCN4 HDAC1 HEATR1 HEATR3 HGS HIP1 HIP1R HK2 HLA-C HLA-DRA HLA-DRB1 HMGA1 HMGB1 HMGB2
HNF4A HNRNPA0 HNRNPA1 HNRNPA1L2 HNRNPA2B1 HNRNPA3 HNRNPAB HNRNPC HNRNPCL1 HNRNPD HNRNPDL HNRNPF HNRNPH1 HNRNPH2 HNRNPH3 HNRNPK HNRNPL HNRNPM HNRNPR HNRNPU HOOK1 HP1BP3 HRAS HSD17B10 HSP90AA1
HSP90AA2P HSP90AA4P HSP90AB1 HSP90AB2P HSP90AB4P HSP90B1 HSPA1B HSPA5 HSPA8 HSPA9 HSPB1 HSPBP1 HSPD1 HSPE1 HSPG2 HTR1A HTT IARS1 IDH1 IDH2 IDI1 IGF2BP1 IGF2BP2 IGF2BP3 IGF2R
IGHG1 IKBIP IKBKB IKBKG ILF2 ILF3 ILK ILKAP IMMT IMPDH2 INPPL1 IPCEF1 IPO4 IPO5 IPO7 IPO8 IPO9 IQGAP1 IQGAP2 IQGAP3 IRS4 IST1 ITGA4 ITGA5 ITGAV
ITGB1 ITGB2 ITM2C ITPR1 ITPR2 ITPR3 ITSN2 JAK1 KANK2 KARS1 KCTD12 KHSRP KIDINS220 KIF1A KIF20B KIF2A KIF2C KIF4A KIF5A KIF5B KIF5C KIFC1 KLC1 KLC2 KLC4
KPNA2 KPNB1 KRT1 KRT10 KRT16 KRT18 KRT19 KRT2 KRT31 KRT33B KRT35 KRT36 KRT5 KRT6A KRT8 KRT85 KTN1 LAMP1 LANCL1 LARP1 LARS1 LASP1 LCK LCP1 LDHA
LDHB LGALS1 LGALS3BP LGMN LGR5 LIN7C LMAN2 LMNA LMNB1 LMO7 LONP1 LPAR1 LPCAT1 LPCAT2 LRBA LRCH4 LRP10 LRPPRC LRRC59 LRRC8C LRRFIP2 LSM12 LSM3 LYN LYPD3
LYPLA1 M6PR MACF1 MACROD1 MACROH2A1 MAD2L1 MAP2K3 MAP2K4 MAP3K3 MAP4 MAPK1 MAPK14 MAPK3 MAPK7 MAPK8 MAPK8IP3 MAPKAPK3 MAPRE1 MARK2 MARS1 MATR3 MBNL1 MCM2 MCM3 MCM4
MCM5 MCM6 MCM7 MDH2 MDN1 MEMO1 MICAL3 MIF MISP MOGS MOSPD2 MPP1 MRPL13 MRPL19 MRPS23 MRPS28 MRPS34 MRPS6 MRTO4 MSH2 MSN MTA2 MTHFD1 MTNR1A MTNR1B
MTOR MTREX MVP MYBBP1A MYH10 MYH9 MYL12B MYL4 MYL6 MYO18A MYO1E MYO1F MYO7B MYOF NAA15 NAA38 NACA NAPA NAPG NARS1 NAT10 NCAPG NCBP1 NCF2 NCKAP1L
NCSTN NDUFA2 NDUFA5 NDUFA9 NDUFAF3 NDUFS1 NDUFS3 NDUFV2 NECAP2 NEDD1 NEK9 NEXN NFATC2 NFATC3 NGB NHP2 NIBAN1 NIBAN2 NOMO1 NONO NOP56 NOP58 NOS3 NPM1 NQO1
NRAS NRBP1 NRDC NSF NSMCE3 NSUN2 NTPCR NUCB1 NUCB2 NUCLEOLIN NUDC NUDT21 NUP155 NUP188 NUP205 NUP210 NUP214 NUP50 NUP93 OGDH OGDHL OLA1 OPLAH OSBP OSBPL10
OTULINL P2RY13 PA2G4 PABPC1 PABPC3 PABPC4 PACSIN3 PAFAH1B2 PAFAH1B3 PAICS PAN2 PARP1 PCBP1 PCBP2 PCM1 PCMT1 PCNA PDAP1 PDCD10 PDCD4 PDCD5 PDCD6 PDCD6IP PDHA1 PDHB
PDIA6 PDLIM5 PDS5A PDS5B PELP1 PES1 PF4 PFDN2 PFKL PFKP PFN1 PGAM5 PGD PGK1 PGRMC1 PHB1 PHB2 PHF5A PHGDH PI4KA PICALM PIK3C2B PIK3R1 PIK3R2 PIN1
PITPNA PITPNB PKM PKN2 PLA2G4A PLA2G4B PLAA PLCG1 PLEC PLEK2 PLEKHA2 PLEKHA5 PLEKHA7 PLEKHF2 PLEKHG3 PLEKHH1 PLIN3 PLK1 PLOD1 PLS1 PLS3 PMVK PNP POLD1 POLR1C
POLR2C PPA1 PPA2 PPIA PPID PPIH PPIL1 PPM1A PPM1G PPP1CA PPP1CB PPP1CC PPP1R12A PPP1R7 PPP1R9B PPP2CA PPP2CB PPP2R1A PPP2R2A PPP3CB PPP4R3A PPP5C PPT1 PRAF2 PRDX2
PRDX3 PRDX6 PRKAB1 PRKACA PRKACB PRKAG1 PRKAR1A PRKAR1B PRKAR2A PRKAR2B PRKCA PRKCB PRKCD PRKCG PRKDC PRMT1 PRMT5 PRPF19 PRPF3 PRPF4 PRPF8 PRPS2 PRR4 PRRC2C PSEN1
PSMA1 PSMA2 PSMA3 PSMA4 PSMA5 PSMA6 PSMA7 PSMB1 PSMB2 PSMB3 PSMB5 PSMB6 PSMC3 PSMC4 PSMC5 PSMC6 PSMD1 PSMD11 PSMD12 PSMD13 PSMD14 PSMD2 PSMD3 PSMD6 PSMD7
PSMD9 PSME3 PSMG1 PSMG2 PTBP1 PTGES3 PTK2 PTK2B PTP4A1 PTPN1 PTPN11 PTPN23 PTPRU PUF60 PUM1 PXN PYCR1 QARS QKI RAB10 RAB11B RAB13 RAB14 RAB17 RAB18
RAB19 RAB1A RAB21 RAB23 RAB2A RAB33B RAB35 RAB3GAP1 RAB43 RAB5A RAB5B RAB5C RAB6A RAB7A RAB8A RAB9A RABAC1 RABEP1 RABL3 RABL6 RAC1 RAC2 RACGAP1 RACK1 RAE1
RAI14 RALA RALB RALY RAN RANBP1 RANBP17 RANGAP1 RAP1A RAP1B RAP1GDS1 RAP2B RAPGEF3 RAPGEF4 RARS1 RASGRP2 RASL11A RAVER1 RBBP4 RBM12 RBM14 RBM3 RBM4 RBMX RBX1
RCC1 RCC2 RCN1 RCN2 RECQL4 RFC4 RGS1 RGS10 RGS11 RGS12 RGS13 RGS14 RGS16 RGS17 RGS18 RGS19 RGS2 RGS20 RGS21 RGS3 RGS4 RGS5 RGS6 RGS7 RGS8
RGS9 RHEB RHOA RHOB RHOC RHOT1 RHOT2 RIC8A RIF1 RIMS1 RINT1 RIPK3 RMND1 RNH1 RNPEP RPA1 RPA2 RPL10 RPL10A RPL11 RPL12 RPL13 RPL13A RPL14 RPL15
RPL17 RPL18 RPL18A RPL19 RPL21 RPL22 RPL23A RPL24 RPL26 RPL27A RPL28 RPL29 RPL3 RPL30 RPL31 RPL32 RPL35 RPL36 RPL38 RPL4 RPL5 RPL6 RPL7 RPL7A RPL8
RPLP0 RPLP2 RPN1 RPS10 RPS11 RPS13 RPS14 RPS15 RPS15A RPS16 RPS18 RPS19 RPS2 RPS20 RPS21 RPS23 RPS24 RPS25 RPS26 RPS27 RPS28 RPS3 RPS3A RPS4X RPS5
RPS6 RPS6KA1 RPS6KA2 RPS6KA3 RPS6KA5 RPS7 RPS8 RPS9 RPSA RRAS2 RRM1 RSF1 RSL1D1 RSU1 RTCB RTN3 RTN4RL2 RTRAF RUVBL2 S100A7 S100A8 S1PR1 SACK1B SACK1H SACM1L
SAR1A SAR1B SARS1 SART3 SCAMP1 SCAMP2 SCAMP3 SCAP SCARB2 SCCPDH SCFD1 SCFD2 SCP2 SCRIB SCYL1 SDCBP SDF4 SDHA SDHB SEC22B SEC23A SEC23B SEC24C SEC31A SEC61A1
SEC61B SEC63 SEL1L SEPTIN10 SEPTIN11 SEPTIN14 SEPTIN2 SEPTIN7 SEPTIN8 SEPTIN9 SERPINB8 SERPINH1 SET SF1 SF3A1 SF3A3 SF3B1 SF3B3 SFPQ SFT2D3 SFXN3 SGK3 SH3BP1 SHB SIGMAR1
SIPA1 SKP1 SLC1A5 SLC25A1 SLC25A12 SLC25A13 SLC25A22 SLC25A24 SLC25A33 SLC25A5 SLC2A1 SLC30A9 SLC3A2 SLC7A5 SLIRP SMAD2 SMAD4 SMAP2 SMARCA4 SMARCA5 SMARCB1 SMC1A SMC2 SMC3 SMC4
SMCHD1 SMN2 SMO SNAP23 SNAP25 SNAP29 SND1 SNF8 SNPH SNRNP200 SNRNP70 SNRPA SNRPA1 SNRPB SNRPD1 SNRPD2 SNRPD3 SNRPE SNRPF SNU13 SNX1 SNX12 SNX13 SNX14 SNX2
SNX3 SNX4 SNX5 SOX30 SPECC1 SPECC1L SPHK1 SPTBN1 SPTLC2 SQOR SRC SRI SRM SRP14 SRP9 SRPRA SRSF1 SRSF3 SRSF6 SRSF9 SSB SSBP1 SSRP1 ST13 STAG1
STAM STAMBPL1 STARD10 STARD5 STAT1 STAT3 STAT5B STEAP3 STIP1 STMN1 STOM STOML2 STON2 STX11 STX12 STX16 STX17 STX18 STX19 STX1A STX1B STX3 STX4 STX5 STXBP2
STXBP3 SUB1 SUMO2 SUN2 SUPT5H SURF4 SVIL SWAP70 SYK SYNCRIP SYNE2 SYNJ2BP TACC2 TAGLN2 TAP1 TAP2 TARDBP TARS1 TBC1D15 TBC1D4 TCERG1 TCP1 TEC TECR TFAM
TFRC TGM2 TIA1 TIAL1 TIMM50 TJP1 TJP2 TK1 TKT TLN1 TLN2 TM9SF1 TMED10 TMEM33 TMOD3 TMPO TNFAIP8 TNPO1 TNPO2 TOM1 TOMM34 TOP1 TOP2A TP53BP2 TPM1
TPM3 TPP1 TPR TPX2 TRAF6 TRAP1 TRAPPC3 TRAPPC4 TRIM24 TRIM28 TRIM69 TRIP13 TRMT61A TRRAP TSHR TTC4 TTC9C TTLL12 TUBAL3 TUBB TUBB1 TUBB3 TUBB4A TUBB4B TUBB6
TUBB8 TUBG1 TUFM TXLNA TXLNG TXN TXNDC5 U2AF1 U2AF2 UBA1 UBA7 UBAP2L UBC UBE2L3 UBE2M UBE2N UBE2NL UBE3C UBFD1 UBL5 UBR4 UCHL3 UCK2 UHRF1 ULK3
UNC93B1 UPF1 UQCRC2 URGCP USE1 USH1C USP15 USP39 USP8 USP9X UTP18 VAC14 VAMP1 VAMP2 VAMP3 VAMP7 VAMP8 VAPA VAPB VARS1 VASP VAV2 VCAM1 VCL VCP
VDAC1 VDAC2 VIM VIPAS39 VPS16 VPS18 VPS25 VPS26A VPS28 VPS29 VPS33A VPS33B VPS35 VPS36 VPS37B VPS4A VPS4B VPS51 VTA1 VTI1A WASF2 WASHC2A WASHC5 WASL WDR36
WDR45 WDR77 XPO1 XPO4 XPO5 XPO7 XPOT XRCC4 XRCC5 XRCC6 YARS1 YBX1 YES1 YTHDF2 YWHAB YWHAE YWHAG YWHAH YWHAQ YWHAZ ZFPL1 ZFYVE1 ZMPSTE24 ZW10 ZWILCH
ZWINT ZYX
